Organism: Saccharomyces cerevisiae S288C
Source: Saccharomyces Genome Database phenotype annotations (part 3 of 3)

Genes whose perturbation gives this phenotype, continued:
- RIO2: null, heterozygous diploid, competitive growth PMID:22356628
- RAD28: null, heterozygous diploid, competitive growth PMID:22356628
- RAD57: null, heterozygous diploid, competitive growth PMID:22356628
- YNL134C: null, heterozygous diploid, competitive growth PMID:22356628
- CWC21: null, heterozygous diploid, competitive growth PMID:22356628
- PGK1: null, heterozygous diploid, competitive growth PMID:22356628
- SKI2 (SKI complex RNA helicase subunit SKI2): null, heterozygous diploid, competitive growth PMID:22356628
- YGR051C: null, heterozygous diploid, competitive growth PMID:22356628
- DDR48: null, heterozygous diploid, competitive growth PMID:22356628
- BOI2: null, heterozygous diploid, competitive growth PMID:22356628
- MRPL40: null, heterozygous diploid, competitive growth PMID:22356628
- LSB5: null, heterozygous diploid, competitive growth PMID:22356628
- RPC17: null, heterozygous diploid, competitive growth PMID:22356628
- TCD1: null, heterozygous diploid, competitive growth PMID:22356628
- YGR054W: null, heterozygous diploid, competitive growth PMID:22356628
- BCH1: null, heterozygous diploid, competitive growth PMID:22356628
- SCM4 (Scm4p): null, heterozygous diploid, competitive growth PMID:22356628
- CLN1: null, heterozygous diploid, competitive growth PMID:22356628
- TIP1: null, heterozygous diploid, competitive growth PMID:22356628
- DGA1: null, heterozygous diploid, competitive growth PMID:22356628
- MVD1: null, heterozygous diploid, competitive growth PMID:22356628
- YNL013C: null, heterozygous diploid, competitive growth PMID:22356628
- YFH7: null, heterozygous diploid, competitive growth PMID:22356628
- CQD2: null, heterozygous diploid, competitive growth PMID:22356628
- TRM82: null, heterozygous diploid, competitive growth PMID:22356628
- CIT1: null, heterozygous diploid, competitive growth PMID:22356628
- CSG2: null, classical genetics, nitrogen starvation, loss of viability in the null mutant subject to amino acid starvation; starvation resistance is rest PMID:37349354
- YEH1 (sterol esterase): null, heterozygous diploid, competitive growth PMID:22356628
- BUD32: null, heterozygous diploid, competitive growth PMID:22356628
- MEH1: null, heterozygous diploid, competitive growth PMID:22356628
- CBC2: null, heterozygous diploid, competitive growth PMID:22356628
- YBR138C: null, heterozygous diploid, competitive growth PMID:22356628
- DSS1: null, heterozygous diploid, competitive growth PMID:22356628
- IST1: null, classical genetics, leu2 deficient background; starvation conditions induced by transferring a leucine auxotroph in LEU- PMID:22118530
- NMD3: null, heterozygous diploid, competitive growth PMID:22356628
- SSN3: null, heterozygous diploid, competitive growth PMID:22356628
- EDC1: null, heterozygous diploid, competitive growth PMID:22356628
- GPI13: null, heterozygous diploid, competitive growth PMID:22356628
- SWT1: null, heterozygous diploid, competitive growth PMID:22356628
- VTC5: null, heterozygous diploid, competitive growth PMID:22356628
- YPS5: null, heterozygous diploid, competitive growth PMID:22356628
- PRE3: null, heterozygous diploid, competitive growth PMID:22356628
- BCY1: null, classical genetics, nitrogen starvation, decreased survival after nitrogen starvation PMID:3037314; null, classical genetics, nitrogen starvation PMID:2823100
- RER1: null, heterozygous diploid, competitive growth PMID:22356628
- RAS2: activation, classical genetics, nitrogen starvation, loss of viability with terminal arrest at all phases of the cell cycle when deprived of nitrogen or  PMID:2981630
- YKL162C: null, heterozygous diploid, competitive growth PMID:22356628
- TMH18 (Tmh18p): null, heterozygous diploid, competitive growth PMID:22356628
- CDH1 (Cdh1p): null, homozygous diploid, sporulation, essential for survival under nutrient-limiting conditions, that is followed by plating back on rich  PMID:42160514; unspecified, homozygous diploid, sporulation, essential for survival under nutrient-limiting conditions, that is followed by plating back on rich  PMID:42160514
- NOP4: null, heterozygous diploid, competitive growth PMID:22356628
- YHR131C: null, heterozygous diploid, competitive growth PMID:22356628
- DUF1: null, heterozygous diploid, competitive growth PMID:22356628
- VPS45: null, heterozygous diploid, competitive growth PMID:22356628
- HAA1: null, heterozygous diploid, competitive growth PMID:22356628
- KEX2: null, heterozygous diploid, competitive growth PMID:22356628
- CSM2: null, heterozygous diploid, competitive growth PMID:22356628
- SRB4: null, heterozygous diploid, competitive growth PMID:22356628
- TAZ1: null, heterozygous diploid, competitive growth PMID:22356628
- PTC3 (type 2C protein phosphatase PTC3): null, heterozygous diploid, competitive growth PMID:22356628
- SFG1: null, heterozygous diploid, competitive growth PMID:22356628
- BOP2: null, heterozygous diploid, competitive growth PMID:22356628
- PEX32: null, heterozygous diploid, competitive growth PMID:22356628
- NUP53: null, heterozygous diploid, competitive growth PMID:22356628
- RFC3: null, heterozygous diploid, competitive growth PMID:22356628
- MPM1: null, heterozygous diploid, competitive growth PMID:22356628
- RPA14: null, heterozygous diploid, competitive growth PMID:22356628
- PET130: null, heterozygous diploid, competitive growth PMID:22356628
- UBI4: null, classical genetics, nitrogen starvation, hypersensitive; similar results with carbon starvation PMID:3030556
- RPB4: null, heterozygous diploid, competitive growth PMID:22356628
- TMA23: null, heterozygous diploid, competitive growth PMID:22356628
- ROM2: null, heterozygous diploid, competitive growth PMID:22356628
- MF(ALPHA)1: null, heterozygous diploid, competitive growth PMID:22356628
- PMI40: null, heterozygous diploid, competitive growth PMID:22356628
- CHP1: null, heterozygous diploid, competitive growth PMID:22356628
- CAX4: null, heterozygous diploid, competitive growth PMID:22356628
- MHP1: null, heterozygous diploid, competitive growth PMID:22356628
- KIP3: null, heterozygous diploid, competitive growth PMID:22356628
- YNL320W: null, heterozygous diploid, competitive growth PMID:22356628
- MIC12: null, heterozygous diploid, competitive growth PMID:22356628
- SIP18: null, heterozygous diploid, competitive growth PMID:22356628
- YLR236C: null, heterozygous diploid, competitive growth PMID:22356628
- TFB1: null, heterozygous diploid, competitive growth PMID:22356628
- MTF2: null, heterozygous diploid, competitive growth PMID:22356628
- YSW1: null, heterozygous diploid, competitive growth PMID:22356628
- DIP5: null, heterozygous diploid, competitive growth PMID:22356628
- ADH5 (alcohol dehydrogenase ADH5): null, heterozygous diploid, competitive growth PMID:22356628
- PFA3: null, heterozygous diploid, competitive growth PMID:22356628
- ERS1: null, heterozygous diploid, competitive growth PMID:22356628
- TIR2: null, heterozygous diploid, competitive growth PMID:22356628
- MSP1: null, heterozygous diploid, competitive growth PMID:22356628
- PDX3: null, heterozygous diploid, competitive growth PMID:22356628
- SUV3: null, heterozygous diploid, competitive growth PMID:22356628
- PUT3: null, heterozygous diploid, competitive growth PMID:22356628
- POL1: null, heterozygous diploid, competitive growth PMID:22356628
- WHI2: null, heterozygous diploid, competitive growth PMID:22356628
- OPI9 (Dubious open reading frame; unlikely to encode a functional protein, based on available experimental and comparative sequence data; partially overlaps the verified ORF VRP1/YLR337C): null, heterozygous diploid, competitive growth PMID:22356628
- CCT3 (chaperonin-containing T-complex subunit CCT3): null, heterozygous diploid, competitive growth PMID:22356628
- QDR1: null, heterozygous diploid, competitive growth PMID:22356628
- AIM41: null, heterozygous diploid, competitive growth PMID:22356628
- TDA10: null, heterozygous diploid, competitive growth PMID:22356628
- GRX5: null, heterozygous diploid, competitive growth PMID:22356628
- MNN4: null, heterozygous diploid, competitive growth PMID:22356628
- PDX1: null, heterozygous diploid, competitive growth PMID:22356628
- SKI6: null, heterozygous diploid, competitive growth PMID:22356628
- DSE1: null, heterozygous diploid, competitive growth PMID:22356628
- DLD3 (D-lactate dehydrogenase): null, heterozygous diploid, competitive growth PMID:22356628
- GID11: null, heterozygous diploid, competitive growth PMID:22356628
- FTR1: null, heterozygous diploid, competitive growth PMID:22356628
- MOH1: null, classical genetics, nutrient depletion, reduced colony-forming ability after 18 days in water which mimics nutrient depletion PMID:42404825
- PLN1: null, heterozygous diploid, competitive growth PMID:22356628
- YPR064W: null, heterozygous diploid, competitive growth PMID:22356628
- GYP1 (GTPase-activating protein GYP1): null, heterozygous diploid, competitive growth PMID:22356628
- VTC2: null, heterozygous diploid, competitive growth PMID:22356628
- BIT61: null, heterozygous diploid, competitive growth PMID:22356628
- COQ6: null, heterozygous diploid, competitive growth PMID:22356628
- MFG1: null, heterozygous diploid, competitive growth PMID:22356628
- RAD2: null, heterozygous diploid, competitive growth PMID:22356628
- NMD5: null, classical genetics PMID:17020589
- RPB7: null, heterozygous diploid, competitive growth PMID:22356628
- ELP6: null, heterozygous diploid, competitive growth PMID:22356628
- AAD3: null, heterozygous diploid, competitive growth PMID:22356628
- MIG3: null, heterozygous diploid, competitive growth PMID:22356628
- PDR12 (ATP-binding cassette multidrug transporter PDR12): null, heterozygous diploid, competitive growth PMID:22356628
- CAN1: null, heterozygous diploid, competitive growth PMID:22356628
- LSM8 (U4/U6-U5 snRNP complex subunit LSM8): null, heterozygous diploid, competitive growth PMID:22356628
- LOH1: null, heterozygous diploid, competitive growth PMID:22356628
- TGL1 (sterol esterase): null, heterozygous diploid, competitive growth PMID:22356628
- HAT1: null, heterozygous diploid, competitive growth PMID:22356628
- MRL1 (Mrl1p): null, heterozygous diploid, competitive growth PMID:22356628
- COX5B (cytochrome c oxidase subunit Vb): null, heterozygous diploid, competitive growth PMID:22356628
- RHO4: null, heterozygous diploid, competitive growth PMID:22356628
- SDC25: null, heterozygous diploid, competitive growth PMID:22356628
- CTS2: null, heterozygous diploid, competitive growth PMID:22356628
- VPS38: null, heterozygous diploid, competitive growth PMID:22356628
- YOR131C: null, heterozygous diploid, competitive growth PMID:22356628
- NOC3: null, heterozygous diploid, competitive growth PMID:22356628
- ATG8 (ubiquitin-like protein ATG8): null, heterozygous diploid, competitive growth PMID:22356628; null, classical genetics, sulfur starvation, decreased cell viability relative to wt cells following sulfur starvation; assayed by measuring resu PMID:39138175
- CKS1: null, heterozygous diploid, competitive growth PMID:22356628
- HSV2: null, classical genetics, nitrogen starvation, reduced viability during prolonged nitrogen starvation, reflecting an essential role in macroautopha PMID:41806572
- KRE29 (Smc5-Smc6 complex subunit KRE29): null, heterozygous diploid, competitive growth PMID:22356628
- GPN3: null, heterozygous diploid, competitive growth PMID:22356628
- YCG1: null, heterozygous diploid, competitive growth PMID:22356628
- PUF4: null, heterozygous diploid, competitive growth PMID:22356628
- JHD2: null, heterozygous diploid, competitive growth PMID:22356628
- TOM40: null, heterozygous diploid, competitive growth PMID:22356628
- ALG6: null, heterozygous diploid, competitive growth PMID:22356628
- NSG1: reduction of function, systematic mutation set, SC w/out AA supp with His 76 mg/L, Leu 380 mg/L, Ura76 mg/L,, amino acid starvation PMID:34663920
- LHP1: reduction of function, systematic mutation set, SC w/out AA supp with His 76 mg/L, Leu 380 mg/L, Ura76 mg/L,, amino acid starvation PMID:34663920
- IKS1: null, heterozygous diploid, competitive growth PMID:22356628
- HMG2: null, heterozygous diploid, competitive growth PMID:22356628
- RFA3 (Rfa3p): null, heterozygous diploid, competitive growth PMID:22356628
- RPL2B: null, heterozygous diploid, competitive growth PMID:22356628
- SRV2: null, heterozygous diploid, competitive growth PMID:22356628
- APC2: null, heterozygous diploid, competitive growth PMID:22356628
- POL12: null, heterozygous diploid, competitive growth PMID:22356628
- BIG1: null, heterozygous diploid, competitive growth PMID:22356628
- ASK1: null, heterozygous diploid, competitive growth PMID:22356628
- NIP1: null, heterozygous diploid, competitive growth PMID:22356628
- CST9: null, heterozygous diploid, competitive growth PMID:22356628
- MET1: null, heterozygous diploid, competitive growth PMID:22356628
- JEM1: null, heterozygous diploid, competitive growth PMID:22356628
- OSW2: null, heterozygous diploid, competitive growth PMID:22356628
- NCB2: null, heterozygous diploid, competitive growth PMID:22356628
- MET4: null, classical genetics, sulfur starvation, severe loss of cell viability relative to wt cells following sulfur starvation; assayed by measuring PMID:39138175
- ARG56: null, heterozygous diploid, competitive growth PMID:22356628
- HHT1: null, heterozygous diploid, competitive growth PMID:22356628
- DBF2: null, heterozygous diploid, competitive growth PMID:22356628
- KNH1: null, heterozygous diploid, competitive growth PMID:22356628
- DSN1: null, heterozygous diploid, competitive growth PMID:22356628
- ECM4: null, heterozygous diploid, competitive growth PMID:22356628
- RME1: null, heterozygous diploid, competitive growth PMID:22356628
- YOR248W: null, heterozygous diploid, competitive growth PMID:22356628
- DNF2: null, heterozygous diploid, competitive growth PMID:22356628
- POL31: null, heterozygous diploid, competitive growth PMID:22356628
- GIM5: null, heterozygous diploid, competitive growth PMID:22356628
- SSP1: null, heterozygous diploid, competitive growth PMID:22356628
- YJL007C: null, heterozygous diploid, competitive growth PMID:22356628
- KEG1: null, heterozygous diploid, competitive growth PMID:22356628
- PTA1: null, heterozygous diploid, competitive growth PMID:22356628
- CEM1: null, heterozygous diploid, competitive growth PMID:22356628
- TNA1: null, heterozygous diploid, competitive growth PMID:22356628
- PEX34: null, heterozygous diploid, competitive growth PMID:22356628
- YOX1: null, heterozygous diploid, competitive growth PMID:22356628
- MMS21: null, heterozygous diploid, competitive growth PMID:22356628
- YFL051C: null, heterozygous diploid, competitive growth PMID:22356628
- MBA1: null, heterozygous diploid, competitive growth PMID:22356628
- RPL30: null, heterozygous diploid, competitive growth PMID:22356628
- MRX16: null, heterozygous diploid, competitive growth PMID:22356628
- SFL1: null, heterozygous diploid, competitive growth PMID:22356628
- YLR111W: null, heterozygous diploid, competitive growth PMID:22356628
- MRX11: null, heterozygous diploid, competitive growth PMID:22356628
- SOL1: null, heterozygous diploid, competitive growth PMID:22356628
- TAP42: null, heterozygous diploid, competitive growth PMID:22356628
- RAD27: null, heterozygous diploid, competitive growth PMID:22356628
- PFY1: null, heterozygous diploid, competitive growth PMID:22356628
- SDH2: null, heterozygous diploid, competitive growth PMID:22356628
- NAP1: null, heterozygous diploid, competitive growth PMID:22356628
- FIT2: null, heterozygous diploid, competitive growth PMID:22356628
- YOL036W: null, heterozygous diploid, competitive growth PMID:22356628
- VBA3: null, heterozygous diploid, competitive growth PMID:22356628
- VPS34: null, heterozygous diploid, competitive growth PMID:22356628
- CAJ1: null, heterozygous diploid, competitive growth PMID:22356628
- THP1: null, heterozygous diploid, competitive growth PMID:22356628
- BRR6: null, heterozygous diploid, competitive growth PMID:22356628
- NEW1: null, heterozygous diploid, competitive growth PMID:22356628
- SHH4: null, heterozygous diploid, competitive growth PMID:22356628
- NPR3: null, heterozygous diploid, competitive growth PMID:22356628
- ACL1: null, heterozygous diploid, competitive growth PMID:22356628
- YLL056C: null, heterozygous diploid, competitive growth PMID:22356628
- GPA1: null, heterozygous diploid, competitive growth PMID:22356628
- CAK1: null, heterozygous diploid, competitive growth PMID:22356628
- ELP2: null, heterozygous diploid, competitive growth PMID:22356628
- SUI1: null, heterozygous diploid, competitive growth PMID:22356628
- NTH2: null, heterozygous diploid, competitive growth PMID:22356628
- MKK2: null, heterozygous diploid, competitive growth PMID:22356628
- PTK2: null, heterozygous diploid, competitive growth PMID:22356628
- APE4: null, heterozygous diploid, competitive growth PMID:22356628
- HXT4: null, heterozygous diploid, competitive growth PMID:22356628
- SDO1: null, heterozygous diploid, competitive growth PMID:22356628
- PDA1: null, heterozygous diploid, competitive growth PMID:22356628
- MPS1: null, heterozygous diploid, competitive growth PMID:22356628
- NTO1: null, heterozygous diploid, competitive growth PMID:22356628
- DIA3: null, heterozygous diploid, competitive growth PMID:22356628
- MPP6: null, heterozygous diploid, competitive growth PMID:22356628
- UBS1: null, heterozygous diploid, competitive growth PMID:22356628
- VPS27: null, heterozygous diploid, competitive growth PMID:22356628
- YMR262W: null, heterozygous diploid, competitive growth PMID:22356628
- DIC1: null, heterozygous diploid, competitive growth PMID:22356628
- YBR013C: null, heterozygous diploid, competitive growth PMID:22356628
- UTP7: null, heterozygous diploid, competitive growth PMID:22356628
- YPL199C (Smr domain-containing protein): null, heterozygous diploid, competitive growth PMID:22356628
- YPI1: null, heterozygous diploid, competitive growth PMID:22356628
- NUP84: null, heterozygous diploid, competitive growth PMID:22356628
- RED1: null, heterozygous diploid, competitive growth PMID:22356628
- COA6: null, heterozygous diploid, competitive growth PMID:22356628
- MAD1: null, heterozygous diploid, competitive growth PMID:22356628
- CCW14 (Ccw14p): null, heterozygous diploid, competitive growth PMID:22356628
- YCR101C: null, heterozygous diploid, competitive growth PMID:22356628
- SLA1: reduction of function, systematic mutation set, glucose (0.02%) PMID:34663920; reduction of function, systematic mutation set, glucose (0.2%) PMID:34663920
- FYV8 (Fyv8p): null, heterozygous diploid, competitive growth PMID:22356628
- RPC40: null, heterozygous diploid, competitive growth PMID:22356628
- RPF1: null, heterozygous diploid, competitive growth PMID:22356628
- CDC27: null, heterozygous diploid, competitive growth PMID:22356628
- STI1: null, heterozygous diploid, competitive growth PMID:22356628
- RNR2: null, heterozygous diploid, competitive growth PMID:22356628
- ECM18: null, heterozygous diploid, competitive growth PMID:22356628
- RGP1: null, heterozygous diploid, competitive growth PMID:22356628
- MOD5: null, heterozygous diploid, competitive growth PMID:22356628
- PPS1: null, heterozygous diploid, competitive growth PMID:22356628
- FIT3: null, heterozygous diploid, competitive growth PMID:22356628
- LRG1: null, heterozygous diploid, competitive growth PMID:22356628
- YBR206W: null, heterozygous diploid, competitive growth PMID:22356628
- YCK3: null, heterozygous diploid, competitive growth PMID:22356628
- FYV10: null, heterozygous diploid, competitive growth PMID:22356628
- OKP1: null, heterozygous diploid, competitive growth PMID:22356628
- YCR102C: null, heterozygous diploid, competitive growth PMID:22356628
- FPR2: null, heterozygous diploid, competitive growth PMID:22356628
- BIM1: reduction of function, systematic mutation set, nitrogen starvation PMID:34663920; reduction of function, systematic mutation set, glucose (0.2%) PMID:34663920
- MPE1: null, heterozygous diploid, competitive growth PMID:22356628
- SER1 (O-phospho-L-serine:2-oxoglutarate transaminase): null, heterozygous diploid, competitive growth PMID:22356628
- YBR012C: null, heterozygous diploid, competitive growth PMID:22356628
- ATG1 (serine/threonine protein kinase ATG1): null, classical genetics, nitrogen starvation, rapid and severe drop in relative survival after 11 days of nitrogen starvation PMID:32776922; null, classical genetics, sulfur starvation, decreased cell viability relative to wt cells following sulfur starvation; assayed by measuring resu PMID:39138175; null, classical genetics, sulfur starvation, severe loss of cell viability relative to wt cells following sulfur starvation; assayed by measuring PMID:39138175
- PKR1: null, heterozygous diploid, competitive growth PMID:22356628
- DSK2: null, heterozygous diploid, competitive growth PMID:22356628
- YDR415C: null, heterozygous diploid, competitive growth PMID:22356628
- ATG21: null, heterozygous diploid, competitive growth PMID:22356628; null, classical genetics, nitrogen starvation, reduced viability during prolonged nitrogen starvation, reflecting an essential role in macroautopha PMID:41806572
- DAL1: null, heterozygous diploid, competitive growth PMID:22356628
- STB5: null, heterozygous diploid, competitive growth PMID:22356628; null, classical genetics, nitrogen starvation, decreased survival under prolonged nitrogen starvation, suggesting that prolonged autophagy is detri PMID:37345792
- RPA49: reduction of function, systematic mutation set, glucose (0.02%) PMID:34663920; reduction of function, systematic mutation set, glucose (0.2%) PMID:34663920
- AAH1: null, heterozygous diploid, competitive growth PMID:22356628
- MUP1: null, heterozygous diploid, competitive growth PMID:22356628
- YPF1: null, heterozygous diploid, competitive growth PMID:22356628
- PRP42: null, heterozygous diploid, competitive growth PMID:22356628
- MET18: null, heterozygous diploid, competitive growth PMID:22356628
- MKK1: null, heterozygous diploid, competitive growth PMID:22356628
- RAD51: null, heterozygous diploid, competitive growth PMID:22356628
- GPP2 (glycerol-1-phosphatase GPP2): null, heterozygous diploid, competitive growth PMID:22356628
- LSM3: null, heterozygous diploid, competitive growth PMID:22356628
- MCM16 (Mcm16p): null, heterozygous diploid, competitive growth PMID:22356628
- CCW22: null, heterozygous diploid, competitive growth PMID:22356628
- STB3 (Stb3p): null, heterozygous diploid, competitive growth PMID:22356628
- PRP16: null, heterozygous diploid, competitive growth PMID:22356628
- YML084W: null, heterozygous diploid, competitive growth PMID:22356628
- YJL027C: null, heterozygous diploid, competitive growth PMID:22356628
- NOP56: null, heterozygous diploid, competitive growth PMID:22356628
- NSG2: reduction of function, systematic mutation set, glucose (0.02%) PMID:34663920; reduction of function, systematic mutation set, glucose (0.2%) PMID:34663920
- AGX1 (alanine--glyoxylate transaminase): null, heterozygous diploid, competitive growth PMID:22356628
- YKL031W: null, heterozygous diploid, competitive growth PMID:22356628
- RPS24A: null, heterozygous diploid, competitive growth PMID:22356628

Further genes annotated to more specific terms (1):
YCR087C-A

Phenotype: starvation resistance: decreased
The level of resistance to starvation conditions.
Child terms with annotated genes: starvation resistance: decreased (glucose) (1)
